Abnormally low T cell receptor excision circle level
Homo sapiens, Human Phenotype Ontology gene annotations

Reduced level of T cell receptor excision circle (TRECs) as measured by the TREC assay. Late in maturation, 70% of thymocytes that will ultimately express alpha/beta-T cell receptors form a circular DNA TREC from the excised TCRdelta gene that lies within the TCRalpha genetic locus. The circles are stable but do not increase following cell division and, therefore, become diluted as T cells proliferate. A quantitative polymerase chain reaction (PCR) reaction across the joint of the circular DNA provides the TREC copy number, a marker of newly-formed, antigenically-naïve thymic emigrant T cells.

Identifier: HP:0031545
Parent terms: is a Abnormal T cell subset number

Genes with this phenotype in their diseases (15):
- FOXN1 (forkhead box N1): Nezelof syndrome (OMIM:242700, 1/1); T-cell lymphopenia, infantile, with or without nail dystrophy, autosomal dominant (OMIM:618806, 21/21)
- EXTL3 (exostosin like glycosyltransferase 3): immunoskeletal dysplasia with neurodevelopmental abnormalities (OMIM:617425, 3/3)
- DCLRE1C (DNA cross-link repair 1C): severe combined immunodeficiency due to DCLRE1C deficiency (OMIM:602450, 1/1)
- IL2RG (interleukin 2 receptor subunit gamma): T-B+NK- severe combined immunodeficiency due to gamma chain deficiency (ORPHA:276, frequent)
- STN1 (STN1 subunit of CST complex): cerebroretinal microangiopathy with calcifications and cysts 2 (OMIM:617341, 2/2)
- AK2 (adenylate kinase 2): reticular dysgenesis (OMIM:267500, 2/2)
- IKZF2 (IKAROS family zinc finger 2): ICHAD syndrome (OMIM:621234, 2/2)
- LCP2 (lymphocyte cytosolic protein 2): immunodeficiency 81 (OMIM:619374, 1/1)
- PTCRA (pre T cell antigen receptor alpha): immunodeficiency 126, susceptibility to (OMIM:620931, 4/4)
- BCL11B (BCL11 transcription factor B): intellectual developmental disorder with speech delay, dysmorphic facies, and t-cell abnormalities (OMIM:618092, 1/12); immunodeficiency 49 (OMIM:617237, 1/1)
- DMRT2 (doublesex and mab-3 related transcription factor 2): spondylocostal dysostosis 7 (OMIM:621523, 1/1)
- RPA1 (replication protein A1): pulmonary fibrosis and/or bone marrow failure, telomere-related, 6 (OMIM:619767, 1/4)
- RAC2 (Rac family small GTPase 2): immunodeficiency 73b with defective neutrophil chemotaxis and lymphopenia (OMIM:618986, 1/3); immunodeficiency 73c with defective neutrophil chemotaxis and hypogammaglobulinemia (OMIM:618987, 2/2); neutrophil immunodeficiency syndrome (OMIM:608203, 1/1)
- MAN2B2 (mannosidase alpha class 2B member 2): Congenital disorder of glycosylation, type 1EE (OMIM:621140, 1/1)
- ITPR3 (inositol 1,4,5-trisphosphate receptor type 3): immunodeficiency 133 (OMIM:621254, 2/3)

Genes in whose patients this phenotype was looked for and not seen (1):
- PSMB9 (proteasome 20S subunit beta 9): proteasome-associated autoinflammatory syndrome 6 (OMIM:620796, 0/2)
